# CTP binding (GO:0002135)

Organism: Rattus norvegicus
Source: miEAA, GO Annotations indirect mature

microRNAs (1):
rno-miR-1-3p
